cell projection
Xenopus laevis, Gene Ontology annotations

A prolongation or process extending from a cell, e.g. a flagellum or axon.

Identifier: GO:0042995
Synonyms: cellular projection
Parent terms: is a cellular anatomical structure
Child terms with annotated genes: plasma membrane bounded cell projection (726)
Aspect: cellular component
Further genes annotated only to more specific terms: 724
Evidence codes: ISS sequence or structural similarity

Genes annotated directly (2):
- fmr1.L (fragile X messenger ribonucleoprotein 1 L homeolog): located in, ISS
- fmr1.S (fragile X messenger ribonucleoprotein 1 S homeolog): located in, ISS
